ooplasmic streaming slow
Caenorhabditis elegans, WormBase phenotype annotations

The bulk flow of cytoplasm in the egg, that facilitates mixing of ooplasm, occurs at a reduced rate compared to that measured for controls.

Identifier: WBPhenotype:0002133
Parent terms: is a cytoplasmic streaming defective

Genes whose perturbation gives this phenotype (3):
- emb-32: (allele) WB:WBVar00145387
- emb-26: (allele) WB:WBVar00145380
- emb-22: (allele) WB:WBVar00145370
